Tracheobronchomalacia
Rattus norvegicus, Rat Genome Database disease ontology annotations

A congenital or acquired condition of underdeveloped or degeneration of CARTILAGE in the TRACHEA and the BRONCHI. This results in a floppy non-rigid airway making patency difficult to maintain.

Identifier: DOID:9003700
Synonyms: Chondromalacia of Trachea and Bronchi; Tracheobronchomalacias
Parent terms: is a bronchial disease; is a cartilage disease; is a tracheal disease; is a Musculoskeletal Abnormalities
Child terms with annotated genes: tracheomalacia (17); Bronchomalacia (7)
Evidence codes: ISO sequence orthology

Genes annotated directly (4):
- Chd7 (chromodomain helicase DNA binding protein 7): ISO from ClinVar PMID:25741868
- Pten (phosphatase and tensin homolog): ISO from ClinVar PMID:21828076
- Slc35a2 (solute carrier family 35 member A2): ISO from ClinVar PMID:25741868
- Zfx (zinc finger protein X-linked): ISO from ClinVar PMID:25741868

Further genes annotated to more specific terms (21):
Nsd1 Syvn1 Taf1 Npr2 Chd4 Slc2a10 Tpm3 Eln Lins1 Ophn1 Arid1b Obsl1 Erf Kif7 Ccnd2 Amer1 Ddx3x Wwox Gnas Lrp2 Klhl17
